Set: MP_ABNORMAL_INTESTINAL_ENTEROENDOCRINE_CELL_MORPHOLOGY
Species: Mus musculus
Database: MSigDB 2026.2.Mm, Mammalian Phenotype Ontology
Description: any structural anomaly of the various hormone- or neurotransmitter-secreting cells present throughout the mucosa of the intestinal tract
Exact source: MP:0010802

Members (6):
Cbfa2t2, Myc, Neurod1, Sav1, Tcf7l2, Usp22
